Signature: StemCell_Port09_10genes_MetastasizedvsNon-MetastasizedSeminoma
Species: Homo sapiens
Database: GeneSigDB
Description: Table 1b Selection of most promising genes for differentiation between metastasized versus non-metastasized seminoma. Four mathematical algorithms were used and only the first 10 candidates ordered in descending sequence of the score and accompanied rank are presented
Tissue: Stem Cell
Study organism: Human
Platform: Custom cDNA Array
Source paper: PMID 19945308, Table1b1

Genes (10):
CLCN2, ATP9A, PLK2, ARSD, TAF7L, EPPIN, OBP2B, DEFB123, ACE2, DRD1
